TG(18:1(11Z)/18:4(6Z,9Z,12Z,15Z)/22:5(4Z,7Z,10Z,13Z,16Z))
Homo sapiens, Harmonizome dataset HMDB Metabolites of Enzymes

Link: http://www.hmdb.ca/metabolites/HMDB49589
Set type: metabolite
Association: protein-metabolite associations by manual literature curation
Measurement: association by literature curation

Genes (34):
- APOA1 (apolipoprotein A1)
- APOA4 (apolipoprotein A4)
- APOA5 (apolipoprotein A5)
- APOB (apolipoprotein B)
- APOC3 (apolipoprotein C3)
- APOE (apolipoprotein E)
- CD36 (CD36 molecule (CD36 blood group))
- CEL (carboxyl ester lipase)
- CES1 (carboxylesterase 1)
- CETP (cholesteryl ester transfer protein)
- CPT1A (carnitine palmitoyltransferase 1A)
- CPT1B (carnitine palmitoyltransferase 1B)
- CPT2 (carnitine palmitoyltransferase 2)
- DGAT1 (diacylglycerol O-acyltransferase 1)
- DGAT2 (diacylglycerol O-acyltransferase 2)
- LIPA (lipase A, lysosomal acid type)
- LIPC (lipase C, hepatic type)
- LIPE (lipase E, hormone sensitive type)
- LIPF (lipase F, gastric type)
- LIPG (lipase G, endothelial type)
- LPL (lipoprotein lipase)
- MGLL (monoglyceride lipase)
- MOGAT1 (monoacylglycerol O-acyltransferase 1)
- MOGAT2 (monoacylglycerol O-acyltransferase 2)
- MOGAT3 (monoacylglycerol O-acyltransferase 3)
- MTTP (microsomal triglyceride transfer protein)
- P4HB (prolyl 4-hydroxylase subunit beta)
- PLB1 (phospholipase B1)
- PNLIP (pancreatic lipase)
- PNLIPRP1 (pancreatic lipase related protein 1)
- PNLIPRP2 (pancreatic lipase related protein 2 (gene/pseudogene))
- PNPLA3 (patatin like domain 3, 1-acylglycerol-3-phosphate O-acyltransferase)
- PNPLA4 (patatin like domain 4, phospholipase and triacylglycerol lipase)
- SLC27A1 (solute carrier family 27 member 1)
